Organism: Homo sapiens
Source: Probes & Drugs

Targets (5):
- DRD3 (dopamine receptor D3): biochemical pActivity 4.92
- MEN1 (menin 1): biochemical pActivity 4.4
- KMT2A (lysine methyltransferase 2A): biochemical pActivity 4.4
- CYP3A4 (cytochrome P450 family 3 subfamily A member 4): biochemical pActivity 4.9
- PTGS1 (prostaglandin-endoperoxide synthase 1): biochemical pActivity 4.65

Compound: FLOPROPIONE
